Organism: Homo sapiens
Source: MSigDB 2026.2.Hs, Human Phenotype Ontology

Members (17):
PKP1 CDK8 KMT2D SYK TCTN3 CACHD1 RPL17 HPS6 RECQL4 DACT1 KDM6A TGFB1 NCF4 ELF4 CD3G SALL1 ITGAV

Set: HP_PERINEAL_FISTULA
Perineal fistula. The presence of a fistula between the bowel and the perineum. [https://orcid.org/0000-0002-0736-9199]
Exact source: HP:0004871
